# nuclear exosome targeting complex

Organism: Gallus gallus
Source: Gene Ontology annotations
Aspect: cellular component
Evidence codes: IBA biological aspect of ancestor; IEA electronic annotation

A protein-containing complex that functions with the RNA exosome and contributes to the degradation of abberant transcripts.

Genes annotated directly (3):
- RBM7 (RNA binding motif protein 7): part of, IBA
- SKIV2L2 (Ski2 like RNA helicase 2): part of, IEA
- ZCCHC8 (zinc finger CCHC-type containing 8): part of, IEA

Identifier: GO:0062141
Synonyms: NEXT complex
Parent terms: is a nuclear protein-containing complex
